# Activation of BID and translocation to mitochondria

Organism: Rattus norvegicus
Source: Reactome, Enrichment Map gene sets
Note: members projected from human orthologs

Genes (4):
Nmt1, Casp8, Bid, Gzmb

Identifier: 10184367
